CD27 receptor binding
Macaca mulatta, Gene Ontology annotations

Binding to a CD27, a receptor found on the surface of T cells and some B cells and NK cells.

Identifier: GO:0005175
Parent terms: is a tumor necrosis factor receptor superfamily binding
Aspect: molecular function
Evidence codes: IEA electronic annotation

Genes annotated directly (1):
- SIVA1 (SIVA1 apoptosis inducing factor): enables, IEA
